Organism: Mus musculus
Source: Gene Ontology annotations
Aspect: biological process
Evidence codes: IDA direct assay; IEA electronic annotation; IMP mutant phenotype

Genes annotated directly (8):
- Atf4 (activating transcription factor 4): involved in, IMP PMID:10096021; IMP PMID:10885750; IMP PMID:11806972
- Prox1 (prospero homeobox 1): involved in, IMP PMID:10080188; IEA
- Epha2 (Eph receptor A2): involved in, IDA PMID:18948590
- Prox2 (prospero homeobox 2): involved in, IEA
- Cryaa (crystallin, alpha A): acts upstream of or within, IMP PMID:16799046; IMP PMID:18056999
- Crygb (crystallin, gamma B): acts upstream of or within, IMP PMID:12426373; IMP PMID:8626090
- Abi2 (abl interactor 2): involved in, IMP PMID:15572692
- Tbc1d20 (TBC1 domain family, member 20): acts upstream of or within, IMP PMID:24239381

GO term: lens fiber cell morphogenesis
The process in which the structures of a lens fiber cell are generated and organized. This process occurs while the initially relatively unspecialized cell is acquiring the specialized features of a lens fiber cell. A lens fiber cell is any of the elongated, tightly packed cells that make up the bulk of the mature lens in a camera-type eye.
Identifier: GO:0070309
Synonyms: lens fiber cell morphogenesis during differentiation; lens fibre cell morphogenesis
Parent terms: is a cell morphogenesis; part of lens morphogenesis in camera-type eye; part of lens fiber cell development
